vasodilation
Homo sapiens, Harmonizome dataset GO Biological Process Annotations 2025

An increase in the internal diameter of blood vessels, especially arterioles or capillaries, usually resulting in a decrease in blood pressure. (Gene Ontology, GO_0042311)

Link: http://amigo.geneontology.org/amigo/term/GO:0042311
Set type: biological process
Association: gene-biological process associations from curated gene annotations
Measurement: association by literature curation

Genes (22):
ADORA2B, ADRB1, ADRB2, ADRB3, AGTR2, BDKRB2, CALCA, F2RL1, GPER1, INS, KCNMA1, KLF2, KNG1, NANOS1, NANOS3, PECAM1, PIGU, PM20D1, PTPN11, SOD1, SOD2, SRC
